Organism: Xenopus tropicalis
Source: Alliance of Genome Resources disease annotations
Evidence codes: IEA electronic annotation

Associated genes (1):
- cabin1 (calcineurin binding protein 1): implicated via orthology, IEA based on Cabin1 (Mmu)

Disease: multicentric Castleman disease
A Castleman disease characterized by systemic inflammatory symptoms, polyclonal lymphoproliferation, cytopenias, and multiple organ system dysfunction caused by a cytokine storm often including interleukin-6.
Identifier: DOID:0111152
Synonyms: HHV-8-associated multicentric Castleman disease; HHV8 Multicentric Castleman Disease; Idiopathic multicentric Castleman's disease; KSHV-Associated Multicentric Castleman Disease; KSHV Muticentric Castleman Disease; MCD
Parent terms: is a Castleman disease
